# ZSCAN32 (zinc finger and SCAN domain containing 32)

Organism: Homo sapiens
Source: ChEA3 tissue library, all tissues
Content: genes co-expressed with the factor in samples of this tissue

Co-expressed genes (300):
CENPO, ACAD8, RP11-551L14.8, CLPX, TTC3P1, KCNMB3, LA16C-306E5.2, CDCA5, TIMM17A, RWDD2A, NFS1, RP11-616L12.4, ILF2, DHFRP1, C1QTNF6, PSMC1, ATP8A2P3, CH17-39B16.1, ZBTB6, LUZP4, LPIN2, FOCAD, TGFBR1, FAM193A, ILKAP,
RPL31P61, KMT5B, MARK1, PRSS35, METTL13, HJURP, PAQR4, MAGEE1, PJA1, RNF24, RPSAP41, ATPAF2, ZBTB2, RBM4, EBLN2, DNAH14, HSFX1, GTF2F2, RP11-294C11.5, TMEM219, RFC4, MKI67, RP11-599J14.2, PHF10, KDM5D,
TERF1P5, NYNRIN, RFFL, TOP3B, KPNA6, POLR1G, PSMD14, HAUS1, MCCC1, UBE2T, GPKOW, RP11-98J23.2, TERF1P4, RRAGB, NAA16, ACKR3, CREBZF, NPM1P48, E2F3, POLD3, CTB-50L17.14, PPP2R3C, RAD18, EIF2B4, ADAT1,
YRDC, TIAL1, RNF17, ZNF625, DAZL, PPFIA2, HSPD1P6, DCAF13P3, RP9, KRCC1, SLC11A2, TTC5, HNRNPA1P10, FBXO21, TRMT10B, MRPS18A, ASCC1, KAT14, CASTOR1, PLK2, AC126365.1, DSCAML1, RP11-731C17.1, IL17D, PTOV1,
TRIP13, PSAT1P1, ZNF337, DDX55, CDC37L1, RSL1D1, IGHV7-81, NOL8, RAD21, MOSMO, RP1-272E8.1, NDE1, RGS20, DCAF4L2, CHD9, CATSPER4, TICAM2, N4BP1, AC007347.1, ZNF525, HMGB3P17, CA12, TDRD10, CCDC174, ZNF354C,
RP1-217P22.2, TXLNG, NUDT5, AC012501.3, PHACTR4, CASP1P2, RP11-382D8.3, THYN1, RRAGA, SP7, ZNF775, AGPAT5, FUNDC2, RIOK1, USP21, BLM, AMACR, CSTF2T, TAF7, TARBP2, AC009961.2, GARIN5A, GMNN, LDHC, MTHFD2,
PSMA1, GRSF1, TMEM131L, NPIPA1, TRBV5-1, UBE2NL, CYP21A1P, TIPRL, RBM3, HRH4, NFIB, IMMT, POLR3D, IMP4, TAF5, COL9A1, AC007906.1, AC011295.1, PISD, PEA15, LRRC8A, OARD1, RAB28P5, FSTL4, PDE9A,
CTC-359D24.3, RP11-15H20.8, PYROXD1, ZBED8L, CSE1L, EIF4E2P2, RPRD1B, CNR1, TMEM74, NKAPL, NFIL3, ABRAXAS1, ZBTB39, MTAP, POFUT1, S100PBP, TRIM26BP, POLR2I, PROKR1, GPHA2, RWDD4P2, MIS12, HMGB1P24, SOX1, FAM9A,
PMS2P3, MASTL, RPLP0, B9D2, TSPY8, RP1-130H16.18, CACNG8, RP11-324H7.1, DDIAS, RP11-421K23.1, ZBED4, RPF2, GORAB, PTF1A, FAM218A, EPM2A, NPIPA5, CCT4, C6orf136, PSMC1P1, ZNF22, VN1R87P, RLN2, WDR77, PIGU,
ART4, RP11-561O4.1, TMX1, CR848007.2, ZNF826P, GMPS, BUB1B-PAK6, EFCAB3, ADCY10P1, ANKRD26P4, IRX1, NPM1P33, DNM1P34, SS18, RFC3, TMEM35A, HMGB2, MTHFD1, TACO1, MARCHF7, NFIA, RP1-232L24.4, WASHC4, OPN4, RP11-130L8.3,
PFN1P6, DUS4L, SELENOK, RPL23AP18, FBXO10, PRKY, TFIP11, NEK1, PDCL3P3, NPM1P13, GAPDHP61, CAMK2D, CWF19L1, RP5-1097F14.1, EIF3L, GADD45G, DYNLL1, FOXRED1, SAMD10, CLEC4M, ATAD2, SCAMP3, RP11-726G1.1, CCT8, HYCC1,
RP11-291L19.1, SLC66A3, MAGEB1, MTHFD2P7, TVP23A, PDZD11, POLR1B, ADGRA3, NPIPP1, SPATA31G1, NGLY1, RP11-744K17.8, TRIM6, ZNF649, ZDHHC6, AC009133.22, FASTKD4, POU2F1, PRR14L, UBASH3A, ZFP1, RNPC3, RPL12P17, B3GAT3, MEAF6
